Organism: Homo sapiens
Source: Enrichr library Rare Diseases AutoRIF ARCHS4 Predictions
Set type: genes associated with a disease
Resource: https://amp.pharm.mssm.edu/geneshot/

Genes (200):
ACSL1, ADA2, ADAM8, ADCY7, ADGRE2, ADGRE5, ADORA2A, ALOX5, AMPD3, AOAH, AP5B1, APOBR, APOL3, AQP9, ARAP1, ARHGAP27, ARHGAP30, ARRB2, BCL3, C3AR1, C5AR1, CASP4, CASP5, CCR1, CCR5,
CCRL2, CD14, CD163, CD274, CD4, CD40, CD53, CD68, CD86, CEBPB, CLEC4E, CLEC7A, CSF1R, CSF2RB, CTSS, CTSZ, CXCL16, CYBA, CYBB, CYTH1, CYTH4, DHX58, DOCK2, EFHD2, EHD1,
ELF4, ELL, EMILIN2, EPSTI1, EVI2B, FCER1G, FCGRT, FERMT3, FGR, FMNL1, GBP2, GMIP, GPR132, GPR84, GPSM3, GRAMD1A, GRN, HCK, HCLS1, HELZ2, HK3, HLA-A, HLA-B, HLA-DRB1, HLA-E,
ICAM1, IFI30, IFNGR2, IGSF6, IL10RA, IL17RA, IL1RN, IL6R, IRF1, IRF5, IRF7, IRF9, ISG20, ITGAM, ITGAX, LAPTM5, LCP1, LCP2, LGALS9, LILRA3, LILRA6, LILRB1, LILRB2, LILRB3, LILRB4,
LITAF, LRRC25, LSP1, LYN, MAN2B1, MGAT1, MMP19, MPEG1, MSC, MX2, MYO1F, MYO1G, MYO9B, NADK, NCF1, NCF1B, NCF1C, NCF2, NCF4, NCKAP1L, NFAM1, NFKB1, NFKB2, NFKBIE, NINJ1,
NLRC5, NOD2, NPL, OAS2, OGFR, OSCAR, PARP10, PARP12, PARP14, PFKFB3, PIK3AP1, PIK3R5, PILRA, PLAUR, PLCB2, PLEK, PLEKHO1, PLEKHO2, PPM1M, PPP1R18, PRKCD, PSAP, PTAFR, PTPN6, PTPRE,
RASSF5, RELB, RHOG, RIN3, RNF19B, RPS6KA1, SAMHD1, SBNO2, SECTM1, SH3BP1, SIGLEC1, SIGLEC9, SIRPA, SLAMF7, SLC15A3, SLC2A6, SLC43A2, SMAP2, SOD2, SPI1, SQOR, STAT6, STX11, STXBP2, TAP1,
TBXAS1, TCIRG1, THEMIS2, TICAM1, TLR2, TLR4, TLR8, TMEM127, TNFAIP2, TNFAIP8, TNFRSF14, TNFRSF1B, TNIP1, TOM1, TRAF1, TRIM25, TYMP, TYROBP, UNC93B1, VASP, VAV1, VSIR, WAS, WIPF1, ZC3H12A

Gene set: Mycobacterium tuberculosis susceptibility to infection by
